Organism: Homo sapiens
Source: ChEA3 tissue library, adipose
Content: genes co-expressed with the factor in samples of this tissue

Co-expressed genes (300):
GPATCH2L ZNF808 ZNF708 MCPH1 BAZ2B ZNF611 BDP1 INO80D PUS7L DDHD1 ZNF780A ALMS1 SMG1 TTC21B ZNF675 ZC3H6 USF3 ZNF264 EPC1 MCM9 IGFL4 SHPRH CTD-2554C21.2 ANKRD20A19P MDM4
DIP2C-AS1 ZNF292 ZNF280D KCNV1 AGO3 ATAD2B ZNF493 LRIG2 NPAT TUT4 CEP152 CAPS2 ZNF407 MPV17L ZNF782 KMT2C CEP350 CPLANE1 SBF2 B4GALNT2 MAGI2 PHF3 RP11-646I6.3 EDRF1 ZNF814
ERCC6L2 BRWD1 ASH1L ZNF891 ADAM32 ZNF91 HERC1 PCM1 XRN1 ZNF595 WDFY3 SLFN12L ERVW-1 PFN1P2 HELZ CLASP2 CHD9 MYCBP2 KMT2A TPH2 NOTCH2NLA SMAD2 TULP4 KDM5A ZNF208
HMBOX1 PRDM5 RIF1 ZNF587B BIRC6 HSD17B2 DLEU1 ZNF765 AVL9 ZNF714 RP11-124L9.2 ZNF549 ANKRD36B NF1 NRDE2 TEX9 VPS13A AKAP9 ZNF471 UTRN BLTP1 PHC3 VPS13C VPS13B ELK4
RP11-9J18.1 BMS1P1 PLEKHA5 ZNF81 SLC22A25 ZNF470 WHAMMP3 HOOK3 TIGD1 CRYBG3 CCDC169 CCDC30 LYST GANC PXYLP1 ZNF417 LPP ZNF429 LRRC37A4P CCDC171 ZNF737 ZNF562 CFAP69 KIAA0825 SETX
ZNF791 ICE1 EFHC1 FBXL20 NIN GIGYF2 ZNF780B ATF7IP ZNF773 MED13 CHD6 RP11-484L7.2 ZBTB37 ZNF451 CTCFL POU2F1 MED13L ANKRD26 JMJD1C SMG1P1 BRWD3 XRCC2 GOLGB1 ZNF674 DPY19L2P2
ZNF347 RP11-1023L17.1 ZNF701 KANSL1L ZNF442 MLH3 FCRL5 ANKRD20A3P DNM1P51 ZNF236 ZNF587 RP11-551L14.4 BRAF USP31 DIAPH2 FRYL RP11-453N18.1 LRRC37A3 TTN MBD5 CCDC148 TET2 TAF1 THSD7A TOGARAM1
POTEC TCAF2 LCOR TMEM161B GAB1 UBN2 CSPP1 GLB1L3 SPG11 CATSPERB ZNF529 QSER1 KIAA0586 GALR1 NFAT5 PHF20L1 RP11-274B21.1 USP34 NSD3 CCSER1 EFCAB6 ALG11 MGA CHP2 GADL1
TRIP11 BRD10 MAML2 FBXO15 CDK12 TET1 KIAA2012 PLEKHM3 LRP2BP CFAP251 REL BOD1L1 NIPBL SERPINA10 VPS13D DYNAP CFL1P1 ACSM2A BX004987.1 ZNF621 AKR1B15 RP11-386I23.1 MKLN1 ZNF555 RP11-10O17.1
EML6 RBM12B KAT6A SCAND2P ZNF626 ZNF431 RDH16 OPRM1 ALPK1 RP11-536C10.3 ZNF19 ZBED6 RAPGEF6 CCDC144A DICER1 HYCC2 EFCAB13 C12orf60 ZEB2 DMXL1 TFPI RANBP2 MAPKAPK5 SCAI KAT6B
CSMD3 APLF RAD9B NBPF9 SMG1P3 FMO5 ZNF552 ZNF790 AKAP13 ABI2 ZNF800 CARINH AAK1 SCG3 EPPIN SYNE2 SCLT1 UBR5 MTRFR ZNF462 SPICE1 NFX1 CDC42BPA HTN1 ANKRD36
ZNF480 AC008072.1 ABCA6 AP000769.1 SOX5 EYS SPDYE5 CFLAR AGO2 AK9 FBXL2 ATXN7 SMIM8 NOPCHAP1 RP5-1063M23.3 SPEF2 PCDH9 WRN AKAP11 RP1-76C18.1 CYP46A1 ZNF670-ZNF695 AP002962.1 CYP20A1 ZNF667

Transcription factor: ZNF141 (zinc finger protein 141)
